microRNA set: CHURC1
Species: Homo sapiens
Database: miEAA, miRTarBase mature

microRNAs (7):
- hsa-miR-106b-5p
- hsa-miR-155-5p
- hsa-miR-17-5p
- hsa-miR-20a-5p
- hsa-miR-20b-5p
- hsa-miR-519d-3p
- hsa-miR-93-5p
